# immunodeficiency 94

Organism: Homo sapiens
Source: Alliance of Genome Resources disease annotations
Evidence codes: IAGP association of genotype and phenotype

A primary immunodeficiency disease that is characterized by lymphadenopathy, autoinflammation, immunodeficiency with hypogammaglobulinemia, and dysmorphic facial features and that has material basis in heterozygous gain-of-function mutation in the IL6ST gene on chromosome 5q11.

Associated genes (1):
- IL6ST (interleukin 6 cytokine family signal transducer): implicated, IAGP

Identifier: DOID:0061064
Synonyms: IMD94; immunodeficiency 94 with autoinflammation and dysmorphic facies
Parent terms: is a autosomal dominant disease; is a Facies; is a Lymphadenopathy; is a Hereditary Autoinflammatory Diseases
